response to radiation (GO:0009314)
Homo sapiens, miEAA, GO Annotations indirect mature

microRNAs (286):
hsa-miR-4478, hsa-miR-4524b-5p, hsa-miR-192-5p, hsa-let-7b-5p, hsa-miR-141-3p, hsa-miR-34b-3p, hsa-miR-371a-3p, hsa-let-7a-5p, hsa-miR-497-5p, hsa-miR-342-3p, hsa-miR-6829-3p, hsa-miR-645, hsa-miR-376c-3p, hsa-miR-342-5p, hsa-miR-4536-5p, hsa-miR-195-5p, hsa-miR-4284, hsa-miR-99b-3p, hsa-miR-6758-5p, hsa-miR-6847-3p, hsa-miR-320a-3p, hsa-miR-328-3p, hsa-miR-125b-5p, hsa-miR-550a-3-5p, hsa-miR-153-3p,
hsa-miR-29b-3p, hsa-let-7f-5p, hsa-miR-190a-3p, hsa-miR-4716-3p, hsa-miR-4664-5p, hsa-miR-4441, hsa-miR-484, hsa-miR-520a-5p, hsa-miR-1260b, hsa-miR-3934-3p, hsa-miR-4270, hsa-miR-609, hsa-miR-3913-5p, hsa-miR-4725-3p, hsa-miR-99a-3p, hsa-miR-3150b-3p, hsa-miR-4747-5p, hsa-miR-4712-5p, hsa-miR-605-5p, hsa-miR-5186, hsa-miR-6732-5p, hsa-miR-29c-3p, hsa-miR-450a-1-3p, hsa-miR-182-5p, hsa-miR-630,
hsa-miR-30b-3p, hsa-miR-6782-5p, hsa-miR-651-3p, hsa-miR-448, hsa-miR-6854-5p, hsa-miR-15a-5p, hsa-miR-211-5p, hsa-miR-503-5p, hsa-miR-24-3p, hsa-miR-510-5p, hsa-miR-181c-5p, hsa-miR-5197-5p, hsa-miR-1272, hsa-miR-455-3p, hsa-miR-196b-5p, hsa-miR-98-5p, hsa-miR-6799-5p, hsa-miR-4524b-3p, hsa-miR-4739, hsa-miR-92a-3p, hsa-miR-7977, hsa-miR-6757-5p, hsa-miR-17-5p, hsa-miR-584-3p, hsa-miR-34a-5p,
hsa-miR-125a-5p, hsa-miR-29b-1-5p, hsa-miR-4803, hsa-miR-4425, hsa-miR-6856-5p, hsa-miR-365a-3p, hsa-miR-1273h-5p, hsa-miR-6769a-3p, hsa-miR-6878-5p, hsa-miR-26b-5p, hsa-miR-6785-5p, hsa-miR-3943, hsa-miR-4784, hsa-miR-6731-5p, hsa-miR-4756-5p, hsa-miR-4728-5p, hsa-miR-222-3p, hsa-miR-3120-3p, hsa-miR-7845-5p, hsa-miR-708-5p, hsa-miR-770-5p, hsa-miR-511-3p, hsa-miR-200b-3p, hsa-miR-1284, hsa-miR-103a-3p,
hsa-miR-5693, hsa-miR-30c-2-3p, hsa-miR-6875-5p, hsa-miR-21-5p, hsa-miR-195-3p, hsa-miR-550a-5p, hsa-miR-215-3p, hsa-miR-3135a, hsa-miR-3122, hsa-miR-1915-3p, hsa-miR-1281, hsa-miR-202-5p, hsa-miR-3121-5p, hsa-miR-140-3p, hsa-miR-4711-3p, hsa-miR-4502, hsa-miR-887-5p, hsa-miR-449b-5p, hsa-miR-1228-3p, hsa-miR-126-3p, hsa-miR-8066, hsa-miR-4500, hsa-miR-16-5p, hsa-miR-4267, hsa-miR-4746-3p,
hsa-miR-8085, hsa-miR-138-5p, hsa-miR-494-3p, hsa-miR-424-5p, hsa-miR-668-5p, hsa-miR-181b-5p, hsa-miR-145-5p, hsa-let-7d-5p, hsa-miR-6882-5p, hsa-miR-525-5p, hsa-miR-744-5p, hsa-miR-383-3p, hsa-miR-4713-3p, hsa-miR-190b-5p, hsa-miR-6895-5p, hsa-miR-181a-5p, hsa-miR-6783-5p, hsa-miR-6777-3p, hsa-miR-15a-3p, hsa-miR-34c-5p, hsa-miR-335-5p, hsa-miR-6805-5p, hsa-miR-6824-5p, hsa-miR-5011-5p, hsa-miR-3689b-3p,
hsa-miR-375-3p, hsa-miR-4685-5p, hsa-miR-6788-5p, hsa-miR-6782-3p, hsa-miR-4640-5p, hsa-miR-203a-3p, hsa-miR-4278, hsa-miR-6873-5p, hsa-miR-30c-1-3p, hsa-miR-4756-3p, hsa-miR-423-3p, hsa-miR-5196-3p, hsa-miR-3929, hsa-miR-1266-5p, hsa-miR-625-5p, hsa-miR-4323, hsa-miR-766-5p, hsa-miR-6791-3p, hsa-let-7g-5p, hsa-miR-6798-5p, hsa-miR-217-5p, hsa-miR-6794-5p, hsa-miR-92a-1-5p, hsa-miR-7113-5p, hsa-miR-18a-3p,
hsa-miR-665, hsa-miR-135b-5p, hsa-miR-1178-5p, hsa-miR-339-5p, hsa-miR-34a-3p, hsa-miR-20a-5p, hsa-miR-6780a-5p, hsa-miR-515-3p, hsa-miR-3138, hsa-miR-1271-3p, hsa-miR-371b-3p, hsa-miR-16-1-3p, hsa-miR-4793-5p, hsa-miR-6838-5p, hsa-miR-148a-3p, hsa-miR-9-5p, hsa-miR-2053, hsa-miR-204-5p, hsa-miR-4458, hsa-miR-3189-5p, hsa-miR-6876-3p, hsa-miR-93-3p, hsa-miR-615-3p, hsa-miR-6796-3p, hsa-miR-519e-3p,
hsa-miR-29a-3p, hsa-miR-451a, hsa-miR-3689c, hsa-miR-202-3p, hsa-miR-5007-3p, hsa-miR-194-3p, hsa-miR-889-5p, hsa-miR-624-5p, hsa-miR-148b-3p, hsa-miR-6077, hsa-miR-143-3p, hsa-miR-3670, hsa-miR-767-5p, hsa-miR-149-5p, hsa-miR-6754-5p, hsa-let-7i-5p, hsa-miR-136-5p, hsa-miR-193b-3p, hsa-miR-26a-1-3p, hsa-miR-7-5p, hsa-miR-139-5p, hsa-miR-593-5p, hsa-miR-6080, hsa-miR-3162-5p, hsa-miR-4726-5p,
hsa-miR-6779-5p, hsa-miR-877-3p, hsa-miR-33b-5p, hsa-miR-449a, hsa-miR-626, hsa-miR-429, hsa-miR-224-5p, hsa-miR-4687-5p, hsa-miR-5586-5p, hsa-miR-3689a-3p, hsa-miR-29a-5p, hsa-miR-4271, hsa-miR-15b-5p, hsa-miR-206, hsa-miR-135a-5p, hsa-miR-4662a-5p, hsa-miR-3662, hsa-miR-7106-5p, hsa-miR-1324, hsa-miR-1321, hsa-miR-149-3p, hsa-miR-569, hsa-miR-4798-5p, hsa-miR-6825-5p, hsa-miR-3152-3p,
hsa-miR-512-5p, hsa-miR-183-5p, hsa-miR-6513-5p, hsa-miR-16-2-3p, hsa-miR-3121-3p, hsa-miR-6780b-5p, hsa-miR-5584-3p, hsa-miR-34b-5p, hsa-miR-2355-5p, hsa-miR-33b-3p, hsa-miR-1911-5p, hsa-miR-3126-5p, hsa-miR-200c-3p, hsa-miR-7975, hsa-miR-6804-5p, hsa-let-7e-5p, hsa-miR-5092, hsa-miR-96-5p, hsa-miR-184, hsa-miR-181d-5p, hsa-miR-18a-5p, hsa-miR-24-2-5p, hsa-miR-5196-5p, hsa-miR-4524a-5p, hsa-miR-30b-5p,
hsa-miR-1301-3p, hsa-miR-3671, hsa-miR-1322, hsa-miR-483-3p, hsa-miR-4518, hsa-miR-6837-5p, hsa-miR-205-5p, hsa-miR-1277-5p, hsa-let-7c-5p, hsa-miR-215-5p, hsa-miR-6883-5p
